Set: bannayan-riley-ruvalcaba syndrome
Species: Homo sapiens
Database: Harmonizome dataset DISEASES Text-mining Gene-Disease Association Evidence Scores
Description: OMIM mapping confirmed by DO. [SN]. (Human Disease Ontology, DOID_0050657)
Set type: disease
Association: gene-disease associations from automated text-mining of biomedical literature
Measurement: association by text-mining

Genes (24):
- PTEN (phosphatase and tensin homolog)
- BMPR1A (bone morphogenetic protein receptor type 1A)
- LYPD1 (LY6/PLAUR domain containing 1)
- TNS1 (tensin 1)
- MINPP1 (multiple inositol-polyphosphate phosphatase 1)
- STK11IP (serine/threonine kinase 11 interacting protein)
- STK11 (serine/threonine kinase 11)
- SMAD4 (SMAD family member 4)
- MIR19A (microRNA 19a)
- AKT1 (AKT serine/threonine kinase 1)
- RHEB (Ras homolog, mTORC1 binding)
- USF2 (upstream transcription factor 2, c-fos interacting)
- TCF4 (transcription factor 4)
- PTS (6-pyruvoyltetrahydropterin synthase)
- MAPK1 (mitogen-activated protein kinase 1)
- USF1 (upstream transcription factor 1)
- PRKAR1A (protein kinase cAMP-dependent type I regulatory subunit alpha)
- F10 (coagulation factor X)
- PKD1P6 (polycystin 1, transient receptor potential channel interacting pseudogene 6)
- PTPN3 (protein tyrosine phosphatase non-receptor type 3)
- BRCA2 (BRCA2 DNA repair associated)
- PKD1 (polycystin 1, transient receptor potential channel interacting)
- DNM2 (dynamin 2)
- TGFB1 (transforming growth factor beta 1)
